MP_DECREASED_SUSCEPTIBILITY_TO_HERPESVIRALES_INFECTION_INDUCED_MORBIDITY_MORTALITY
Mus musculus, MSigDB 2026.2.Mm, Mammalian Phenotype Ontology

decreased likelihood that an organism will display the expected moribund state caused by a Herpesvirales infection or from components of or toxins produced by a virus from this Order

Exact source: MP:0031025

Members (9):
Usp49, Ccdc50, Jchain, Klrk1, Cd200r1, Tnfrsf10b, Tlr2, Khsrp, Ncr1
